GO term: positive regulation of complement activation, alternative pathway
Species: Macaca mulatta
Database: Gene Ontology annotations
Description: Any process that activates or increases the frequency, rate or extent of complement activation by the alternative pathway.
Identifier: GO:0045958
Synonyms: positive regulation of complement cascade, alternative pathway; up regulation of complement activation, alternative pathway; up-regulation of complement activation, alternative pathway; upregulation of complement activation, alternative pathway
Parent terms: is a regulation of complement activation, alternative pathway; is a positive regulation of innate immune response; is a positive regulation of complement activation
Regulates: positively regulates complement activation, alternative pathway
Aspect: biological process
Evidence codes: IEA electronic annotation

Genes annotated directly (1):
- CFP (complement factor properdin): involved in, IEA
